COLGALT1 (Homo sapiens): relations recorded in curated interaction databases

COLGALT1 interacts with ACLY (BioGRID) [PMID 35831314]; ACTB (BioGRID) [PMID 35831314]; ADARB1 (BioGRID) [PMID 32433965]; ADRM1 (BioGRID) [PMID 35831314]; AP1G1 (BioGRID) [PMID 35831314]; ARMC5 (BioGRID) [PMID 35687106]; ATF2 (IntAct/BioGRID) [PMID 22304920]; ATP5F1B (BioGRID) [PMID 35831314]; BIRC3 (BioGRID) [PMID 30948266]; BMI1 (IntAct) [PMID 34316702]; C1QTNF1 (BioGRID) [PMID 33961781]; C1QTNF9B (BioGRID) [PMID 33961781]; CALR3 (BioGRID) [PMID 31056421, 34079125]; CALU (BioGRID) [PMID 34079125]; CANX (BioGRID) [PMID 35271311]; CAPZB (BioGRID) [PMID 35831314]; CCT7 (BioGRID) [PMID 35831314]; CCT8 (BioGRID) [PMID 35831314]; CDC7 (IntAct/BioGRID) [PMID 32707033]; CFTR (IntAct) [PMID 31324722]; CLTC (BioGRID) [PMID 35831314]; CNPY3 (BioGRID) [PMID 33961781]; COL1A1 (IntAct) [PMID 26848503]; COL23A1 (BioGRID) [PMID 33961781]; COL6A2 (BioGRID) [PMID 33961781].
COLGALT1 interacts with COLGALT2 (IntAct/BioGRID) [PMID 28514442, 33961781]; COLQ (BioGRID) [PMID 33961781]; CPNE3 (BioGRID) [PMID 35831314]; CSE1L (BioGRID) [PMID 35831314]; CTSB (BioGRID) [PMID 34709727, 35831314]; CTSS (BioGRID) [PMID 34709727]; CUL3 (BioGRID) [PMID 35563538]; CUL5 (BioGRID) [PMID 35831314]; DAG1 (BioGRID) [PMID 35831314]; DARS1 (BioGRID) [PMID 35831314]; DLD (BioGRID) [PMID 35831314]; DNAJB11 (BioGRID) [PMID 33957083]; DNAJB12 (BioGRID) [PMID 33957083]; DNAJB9 (BioGRID) [PMID 33957083]; DNAJC10 (BioGRID) [PMID 33957083]; DNAJC3 (BioGRID) [PMID 33957083]; DNAJC30 (BioGRID) [PMID 33957083]; DPP4 (BioGRID) [PMID 34709727]; E2F4 (BioGRID) [PMID 35253629]; EFTUD2 (BioGRID) [PMID 28515276]; EHMT2 (IntAct) [PMID 26028330]; ELAVL1 (BioGRID) [PMID 19322201]; EMC4 (BioGRID) [PMID 27342126]; EPHA10 (IntAct/BioGRID) [PMID 35384245]; EPHA7 (BioGRID) [PMID 33961781].
COLGALT1 interacts with FASN (BioGRID) [PMID 35831314]; FBXO6 (IntAct/BioGRID) [PMID 22268729, 30833792, 32409323]; FBXW7 (BioGRID) [PMID 33658012]; FKBP4 (BioGRID) [PMID 35831314]; FLNB (BioGRID) [PMID 35831314]; FLNC (BioGRID) [PMID 35831314]; FSCN1 (BioGRID) [PMID 31298480]; GANAB (BioGRID) [PMID 35831314]; GAPDH (BioGRID) [PMID 35831314]; GEMIN5 (BioGRID) [PMID 35831314]; GMPS (BioGRID) [PMID 35831314]; HDGF (BioGRID) [PMID 35831314]; HNRNPC (BioGRID) [PMID 35831314]; HNRNPDL (BioGRID) [PMID 35831314]; HNRNPH1 (BioGRID) [PMID 35271311]; HNRNPK (BioGRID) [PMID 35831314]; HSPA13 (BioGRID) [PMID 33957083]; HSPA5 (BioGRID) [PMID 33957083]; HSPD1 (BioGRID) [PMID 22939629]; ILF3 (BioGRID) [PMID 35831314]; INSR (IntAct/BioGRID) [PMID 35384245]; IPO5 (BioGRID) [PMID 35831314]; KCNK3 (IntAct) [PMID 36012204]; KIF14 (BioGRID) [PMID 31586073]; LMNA (BioGRID) [PMID 35831314].
COLGALT1 interacts with LRRC59 (BioGRID) [PMID 34079125]; LRRK2 (IntAct) [PMID 31046837]; MAP3K13 (IntAct/BioGRID) [PMID 32707033]; MYC (BioGRID) [PMID 29467282]; NANOG (BioGRID) [PMID 26687479]; NCBP2 (IntAct) [PMID 32960270]; NCL (BioGRID) [PMID 35831314]; NSUN2 (BioGRID) [PMID 35831314]; NTRK1 (BioGRID) [PMID 25921289]; NUPR1 (BioGRID) [PMID 32780723]; OS9 (BioGRID) [PMID 23097496]; OTUB1 (BioGRID) [PMID 35831314]; PAK2 (BioGRID) [PMID 35831314]; PAPSS2 (BioGRID) [PMID 35831314]; PDHA1 (IntAct/BioGRID) [PMID 29128334]; PDIA4 (BioGRID) [PMID 34079125]; PEPD (BioGRID) [PMID 35831314]; PFN2 (BioGRID) [PMID 35831314]; PHB1 (BioGRID) [PMID 27025967]; PLEKHA4 (BioGRID) [PMID 31091453]; PLOD1 (BioGRID) [PMID 26344197]; PLOD2 (BioGRID) [PMID 26344197]; PLOD3 (BioGRID) [PMID 26344197, 33961781]; PML (IntAct/BioGRID) [PMID 26496610]; POU5F1 (BioGRID) [PMID 26687479].
COLGALT1 interacts with PPP2R1A (BioGRID) [PMID 35831314]; PPP2R5D (BioGRID) [PMID 35831314]; PRKACA (BioGRID) [PMID 35831314]; PRKN (BioGRID) [PMID 35509820]; PRPF40A (BioGRID) [PMID 26344197]; PRRC2C (BioGRID) [PMID 35831314]; PSMA4 (BioGRID) [PMID 35831314]; PSMC3 (BioGRID) [PMID 35831314]; PSMD6 (BioGRID) [PMID 35831314]; PTPRN (IntAct/BioGRID) [PMID 27880917]; PYGL (BioGRID) [PMID 26344197]; RAB1A (BioGRID) [PMID 35831314]; RAD50 (BioGRID) [PMID 35831314]; RBMX (BioGRID) [PMID 35831314]; RBX1 (BioGRID) [PMID 35831314]; RCSD1 (BioGRID) [PMID 35831314]; RECQL4 (BioGRID) [PMID 29229926]; RITA1 (BioGRID) [PMID 33961781]; RNF2 (BioGRID) [PMID 24457600]; RPA1 (BioGRID) [PMID 35831314]; RPS6KA5 (IntAct/BioGRID) [PMID 32707033]; RUVBL1 (BioGRID) [PMID 35831314]; SEC61B (BioGRID) [PMID 34079125]; SF3B2 (BioGRID) [PMID 35831314]; SHTN1 (BioGRID) [PMID 35831314].
COLGALT1 interacts with SLC16A11 (IntAct) [PMID 28666119]; SSBP1 (BioGRID) [PMID 35831314]; STK10 (BioGRID) [PMID 35831314]; STRIP1 (BioGRID) [PMID 22939629]; SYNE3 (BioGRID) [PMID 34079125]; TCP1 (BioGRID) [PMID 35831314]; TCTN1 (IntAct/BioGRID) [PMID 26638075]; TFRC (BioGRID) [PMID 34709727]; TGM2 (IntAct/BioGRID) [PMID 26496610]; TGOLN2 (BioGRID) [PMID 35696571]; TMEM106B (BioGRID) [PMID 33545068]; TMPO (BioGRID) [PMID 28902428]; TNIP2 (BioGRID) [PMID 27609421]; TOLLIP (BioGRID) [PMID 33545068]; TP53 (IntAct) [PMID 22653443]; TPR (BioGRID) [PMID 35831314]; TRAF2 (BioGRID) [PMID 35831314]; TRIM25 (BioGRID) [PMID 29117863]; TRIM67 (BioGRID) [PMID 36215168]; UBA1 (BioGRID) [PMID 35831314]; UBLCP1 (IntAct/BioGRID) [PMID 27880917]; UBR7 (BioGRID) [PMID 35831314]; UPF1 (BioGRID) [PMID 35831314]; VAPA (BioGRID) [PMID 34079125]; VCP (BioGRID) [PMID 35562734].
COLGALT1 interacts with VHL (BioGRID) [PMID 21942715]; XPO1 (BioGRID) [PMID 35831314]; ZDHHC5 (IntAct) [PMID 31402609]; ZNHIT3 (BioGRID) [PMID 35831314]; ZRANB1 (BioGRID) [PMID 35944360].
COLGALT1 is in a complex with ADIPOQ (CORUM) [PMID 28428430]; PLOD3 (CORUM) [PMID 28428430].